Familial Isolated Hyperparathyroidism
Homo sapiens, DisGeNET, curated associations

UMLS: C4551961
Class: Disease or Syndrome

Associated genes (4):
- MEN1 (menin 1): score 0.60; GENOMICS_ENGLAND, ORPHANET; 4 papers
- CDC73 (cell division cycle 73): score 0.60; CTD, ORPHANET; 1 papers
- CASR (calcium sensing receptor): score 0.35; GENOMICS_ENGLAND; 1 papers
- GCM2 (GCM transcription factor 2): score 0.34; ORPHANET; 1 papers
